Organism: Homo sapiens
Source: Enrichr library Rummagene signatures
Set type: gene sets mined from supplementary tables of open-access papers
Resource: https://rummagene.com/

Labelled up (16):
- ADCY1 (adenylate cyclase 1)
- CACNA1A (calcium voltage-gated channel subunit alpha1 A)
- CACNA1B (calcium voltage-gated channel subunit alpha1 B)
- COXFA4L2 (cytochrome c oxidase hypoxia associated subunit FA4L2)
- GABRA1 (gamma-aminobutyric acid type A receptor subunit alpha1)
- GABRA4 (gamma-aminobutyric acid type A receptor subunit alpha4)
- GABRB2 (gamma-aminobutyric acid type A receptor subunit beta2)
- GABRB3 (gamma-aminobutyric acid type A receptor subunit beta3)
- GNG7 (G protein subunit gamma 7)
- GRIA1 (glutamate ionotropic receptor AMPA type subunit 1)
- GRM5 (glutamate metabotropic receptor 5)
- KCNJ3 (potassium inwardly rectifying channel subfamily J member 3)
- KCNJ9 (potassium inwardly rectifying channel subfamily J member 9)
- MAPK13 (mitogen-activated protein kinase 13)
- PRKCB (protein kinase C beta)
- SLC17A7 (solute carrier family 17 member 7)

Gene list: PMC7772531-mmc1.xlsx-DOWN GBM - UP ACBRI371-Retrograde Endocannabinoid Signaling
Study: PMC7772531
